# ZNF706 (zinc finger protein 706)

Organism: Homo sapiens
Source: ChEA3 tissue library, upper GI
Content: genes co-expressed with the factor in samples of this tissue

Co-expressed genes (300):
SNRPD3, HMGB3, RP11-44F14.1, RPL26P30, AC108059.1, RP11-560I19.2, RP11-667F9.1, NPFFR2, IGHV3-73, ADORA2A, SSX2, GJA4, GALNT8, CTD-2014B16.2, UQCRQ, RP4-604A21.1, ETV2, AP000568.2, LAMTOR2, MRPL28, TMSB4X, C2orf69, CZIB, TSTD1, ZNF551,
AC093107.7, OSR2, WBP4, SAP18, RP11-234N17.1, NPRL2, PPP1R36, TLNRD1, HAGH, MCF2, GPX4, UQCR11, GPX1, NOP10, YWHAEP7, SMIM19, SSNA1, RP11-615I16.1, THOC6, TRIM71, ONECUT1, PPIG, ANKRD13C-DT, SLC12A1, UBTFL11,
EIF3K, TMEM208, NMI, TFAP2B, RP11-248J23.5, TRMT6, AC079248.1, FAM217B, BTF3L4, RNF5, RPL21P32, ACTMAP, HCFC1R1, AC090154.1, CTD-2192J16.15, TUBB8, PFDN2, CTD-2090I13.3, PACRG, GNG11, APLNR, RPL36, CLDN5, NPM1P50, ATP5MJ,
PIGBOS1, GNG5, CFAP300, STOML2, RP11-934B9.3, DBI, FIBP, SERPINB6, RPL7P47, RPL12P17, RPL11, NEDD8, ATOX1, CCDC163, SFT2D1, FUOM, RPS20P21, UPF3B, ATP5PD, SEC61G, SSB, RPL5P25, RPL21P75, ATP6AP1L, MYPOP,
GRPEL2, CA4, RP11-1036F1.1, EEF1A1P1, ARL16, SLC30A9, CIAO2B, PRR29, RP1-232L22__A.1, ENO1P2, RPS3AP29, RP11-693N9.2, ATP5PO, IMPG2, PSMB3, GRWD1, TMEM14C, NPM1P4, RPL35, HPCA, DUSP18, ZNF577, TXN, RP11-667M19.9, KRT26,
ZNF204P, PSMA7, COXFA4, RP11-159J3.1, GADD45GIP1, CTSLP2, ATP6V0E1, FAU, RP11-7G12.1, DDA1, TIMM9, MRM2, IKBKG, CDKN1C, HMGN3, RP1-130L23.1, HOXB13, INSIG2, NUDCD2, SCN1A, MRPL52, LEFTY2, SMIM20, NPC2, TBPL1,
MANBAL, ID4, SNRPG, PHPT1, EDF1, C11orf71, ECSIT, TDRD9, PYURF, FER1L5, TYW1B, RPS28, RPL21P119, LAMTOR5, TMBIM4, ANKRD44, BTNL9, NUDT7, UQCC2, KASH5, TRAPPC6A, MYPN, CHRNA1, AC021106.1, NDUFS5,
CD63, PSMA4, MIF4GD, VCF2, BABAM2, NDUFC1, NR2C1, RPL31, APLN, FAAP24, C10orf53, ECH1, NF1P8, NDUFB5P1, ECSCR, ATP5ME, MTND6P4, PPP1R42, CEACAMP3, OPN5, KRT17P7, SERF2, UQCR10, RFPL3S, OR4K11P,
ZFX, ATP6V1G1, TPTE2P3, SPDYE7P, RP11-249L12.1, ANAPC15, BTBD10P2, RP11-407P2.1, NIFK, NAA11, GP6, NSUN4, NDUFC2, RP11-631M21.7, PATZ1, CLEC4GP1, CUTA, RP1-181J22.1, SLC35G6, DCAF8L2, PTPN7, TEKT3, NRAP, PFDN5, TPST1,
XTBD1, ENY2, GABRA3, BOLA2, IFT52, MICOS13, COMT, RGS10, RP11-175P13.3, RPS27A, EXTL1, RP11-959F10.5, COLEC10, GPR135, GSTA1, RPL26L1, NOSTRIN, FITM2, SPATS2L, AC073055.2, DEFB124, ALG14, FIS1, MLF1, VBP1,
ABI3, SSR4, PDCD5, PLPP2, UXT, PRDX5, MRPL14, LRMDA, RAMP2, PIN1, RPL3P4, RPL12, RPL10, EPHX4, ZNF470, BACC1, PDCL3P5, ARMCX3, ELOC, OR7A17, POLR3K, HMOX2, RP3-476K8.4, SHLD1, DLL4,
DAD1, DYNLL1, HAUS1, AP1B1P1, GALNT18, GOLGA7, LY6H, ELOB, DALRD3, SEC61B, TOMM7, ESAM, UQCRFS1, MICU1, SUMO2, SLC35G1, SLC38A5, BEX4, RP11-599B13.6, MBIP, SGO2, PRND, DNPH1, FXYD1, AC098614.2
